carcinoma
Rattus norvegicus, Alliance of Genome Resources disease annotations

A cell type cancer that has material basis in abnormally proliferating cells derives from epithelial cells.

Identifier: DOID:305
Synonyms: anaplastic carcinoma; anaplastic carcinomas; Carcinomas; Carcinomatoses; Carcinomatosis; epithelial cancer
Parent terms: is a cell type cancer; is a Glandular and Epithelial Neoplasms
Child terms with annotated genes: small cell carcinoma (55); salivary gland carcinoma (5); gastrointestinal carcinoma (2); colorectal carcinoma (168); adenoid cystic carcinoma (11); tongue carcinoma (1); prostate carcinoma (120); esophageal carcinoma (141); vulva carcinoma (5); colon carcinoma (82); parathyroid carcinoma (2); head and neck carcinoma (72); squamous cell carcinoma (338); neuroendocrine carcinoma (50); ovary epithelial cancer (91); glottis carcinoma (1); laryngeal carcinoma (31); transitional cell carcinoma (96); endometrial carcinoma (101); cervix carcinoma (47); adenocarcinoma (1058); papillary carcinoma (6); embryonal carcinoma (13); skin carcinoma (28); breast carcinoma (223); bronchus carcinoma (413); lung carcinoma (430); adrenal carcinoma (1); thyroid gland carcinoma (53); ovarian carcinoma (61); bladder carcinoma (7); sarcomatoid carcinoma (2); renal carcinoma (247); mucoepidermoid carcinoma (3); large cell carcinoma (7); bile duct carcinoma (133); pancreatic carcinoma (139); small intestine carcinoma (4); nasal cavity carcinoma (2); gallbladder carcinoma (23); Ehrlich tumor carcinoma (2); stomach carcinoma (86); malignant cystadenoma (11); liver carcinoma (523); in situ carcinoma (141); nasopharynx carcinoma (69)
Further genes annotated only to more specific terms: 1400
Evidence codes: IDA direct assay; IEA electronic annotation

Associated genes (119):
- Akp3 (alkaline phosphatase 3, intestine, not Mn requiring): implicated via orthology, IEA based on PHO8 (Sce)
- Akt1 (AKT serine/threonine kinase 1): implicated via orthology, IEA based on Akt (Dme)
- Akt2 (AKT serine/threonine kinase 2): implicated via orthology, IEA based on Akt (Dme)
- Akt3 (AKT serine/threonine kinase 3): implicated via orthology, IEA based on Akt (Dme)
- Alpi (alkaline phosphatase, intestinal): implicated via orthology, IEA based on PHO8 (Sce)
- Alpl (alkaline phosphatase, biomineralization associated): implicated via orthology, IEA based on PHO8 (Sce)
- Alpp (alkaline phosphatase, placental): implicated via orthology, IEA based on PHO8 (Sce)
- Araf (A-Raf proto-oncogene, serine/threonine kinase): implicated via orthology, IEA based on Raf (Dme)
- Birc2 (baculoviral IAP repeat-containing 2): implicated via orthology, IEA based on Diap1 (Dme)
- Birc3 (baculoviral IAP repeat-containing 3): implicated via orthology, IEA based on Diap1 (Dme)
- Braf (B-Raf proto-oncogene, serine/threonine kinase): implicated via orthology, IEA based on Raf (Dme)
- Cdh10 (cadherin 10): implicated via orthology, IEA based on shg (Dme)
- Cdh11 (cadherin 11): implicated via orthology, IEA based on shg (Dme)
- Cdh12 (cadherin 12): implicated via orthology, IEA based on shg (Dme)
- Cdh18 (cadherin 18): implicated via orthology, IEA based on shg (Dme)
- Cdh19 (cadherin 19): implicated via orthology, IEA based on shg (Dme)
- Cdh2 (cadherin 2): implicated via orthology, IEA based on shg (Dme)
- Cdh20 (cadherin 20): implicated via orthology, IEA based on shg (Dme)
- Cdh22 (cadherin 22): implicated via orthology, IEA based on shg (Dme)
- Cdh5 (cadherin 5): implicated via orthology, IEA based on shg (Dme)
- Cdh6 (cadherin 6): implicated via orthology, IEA based on shg (Dme)
- Cdh7 (cadherin 7): implicated via orthology, IEA based on shg (Dme)
- Cdh8 (cadherin 8): implicated via orthology, IEA based on shg (Dme)
- Cdh9 (cadherin 9): implicated via orthology, IEA based on shg (Dme)
- Csk (C-terminal Src kinase): implicated via orthology, IEA based on Csk (Dme)
- Ctnnb1 (catenin beta 1): implicated via orthology, IEA based on arm (Dme)
- Ctns (cystinosin, lysosomal cystine transporter): implicated via orthology, IEA based on ERS1 (Sce)
- Dlg1 (discs large MAGUK scaffold protein 1): implicated via orthology, IEA based on dlg1 (Dme)
- Dlg2 (discs large MAGUK scaffold protein 2): implicated via orthology, IEA based on dlg1 (Dme)
- Dlg3 (discs large MAGUK scaffold protein 3): implicated via orthology, IEA based on dlg1 (Dme)
- Dlg4 (discs large MAGUK scaffold protein 4): implicated via orthology, IEA based on dlg1 (Dme)
- Dll1 (delta like canonical Notch ligand 1): implicated via orthology, IEA based on Delta (Dme)
- Dll4 (delta like canonical Notch ligand 4): implicated via orthology, IEA based on Delta (Dme)
- Dusp10 (dual specificity phosphatase 10): implicated via orthology, IEA based on puc (Dme)
- Eda (ectodysplasin-A): implicated via orthology, IEA based on egr (Dme)
- Egfr (epidermal growth factor receptor): implicated via orthology, IEA based on Egfr (Dme)
- Erbb2 (erb-b2 receptor tyrosine kinase 2): implicated via orthology, IEA based on Egfr (Dme)
- Erbb3 (erb-b2 receptor tyrosine kinase 3): implicated via orthology, IEA based on Egfr (Dme)
- Erbb4 (erb-b2 receptor tyrosine kinase 4): implicated via orthology, IEA based on Egfr (Dme)
- Fat4 (FAT atypical cadherin 4): implicated via orthology, IEA based on ft (Dme)
- Flt1 (Fms related receptor tyrosine kinase 1): implicated via orthology, IEA based on Pvr (Dme)
- Flt4 (Fms related receptor tyrosine kinase 4): implicated via orthology, IEA based on Pvr (Dme)
- Hpgd (15-hydroxyprostaglandin dehydrogenase): implicated, IDA PMID:18058808
- Hras (HRas proto-oncogene, GTPase): implicated via orthology, IEA based on Ras85D (Dme)
- Hrasl1 (HRas proto-oncogene, GTPase like 1): implicated via orthology, IEA based on Ras85D (Dme)
- Igf1r (insulin-like growth factor 1 receptor): implicated via orthology, IEA based on InR (Dme)
- Ing1 (inhibitor of growth family, member 1): implicated via orthology, IEA based on CG7379 (Dme)
- Ing2 (inhibitor of growth family, member 2): implicated via orthology, IEA based on CG7379 (Dme)
- Insr (insulin receptor): implicated via orthology, IEA based on InR (Dme)
- Insrr (insulin receptor-related receptor): implicated via orthology, IEA based on InR (Dme)
- Irak3 (interleukin-1 receptor-associated kinase 3): implicated via orthology, IEA based on IRAK3 (Hsa)
- Jup (junction plakoglobin): implicated via orthology, IEA based on arm (Dme)
- Kdr (kinase insert domain receptor): implicated via orthology, IEA based on Pvr (Dme)
- Kras (KRAS proto-oncogene, GTPase): implicated via orthology, IEA based on Ras85D (Dme)
- Lats1 (large tumor suppressor kinase 1): implicated via orthology, IEA based on wts (Dme)
- Lats2 (large tumor suppressor kinase 2): implicated via orthology, IEA based on wts (Dme)
- Lck (LCK proto-oncogene, Src family tyrosine kinase): implicated via orthology, IEA based on Src64B (Dme)
- Llgl1 (LLGL scribble cell polarity complex component 1): implicated via orthology, IEA based on l(2)gl (Dme)
- Llgl2 (LLGL scribble cell polarity complex component 2): implicated via orthology, IEA based on l(2)gl (Dme)
- Map2k7 (mitogen activated protein kinase kinase 7): implicated via orthology, IEA based on hep (Dme)
- Map4k4 (mitogen-activated protein kinase kinase kinase kinase 4): implicated via orthology, IEA based on msn (Dme)
- Matk (megakaryocyte-associated tyrosine kinase): implicated via orthology, IEA based on Csk (Dme)
- Mef2a (myocyte enhancer factor 2a): implicated via orthology, IEA based on Mef2 (Dme)
- Mef2b (myocyte enhancer factor 2B): implicated via orthology, IEA based on Mef2 (Dme)
- Mef2c (myocyte enhancer factor 2C): implicated via orthology, IEA based on Mef2 (Dme)
- Mef2d (myocyte enhancer factor 2D): implicated via orthology, IEA based on Mef2 (Dme)
- Mink1 (misshapen-like kinase 1): implicated via orthology, IEA based on msn (Dme)
- Myc (MYC proto-oncogene, bHLH transcription factor): implicated via orthology, IEA based on Myc (Dme)
- Nkap (NFKB activating protein): implicated via orthology, IEA based on Nkap (Dme)
- Nkapl (NFKB activating protein-like): implicated via orthology, IEA based on Nkap (Dme)
- Notch1 (notch receptor 1): implicated via orthology, IEA based on N (Dme)
- Notch2 (notch receptor 2): implicated via orthology, IEA based on N (Dme)
- Notch3 (notch receptor 3): implicated via orthology, IEA based on N (Dme)
- Nras (NRAS proto-oncogene, GTPase): implicated via orthology, IEA based on Ras85D (Dme)
- Pcdh1 (protocadherin 1): implicated via orthology, IEA based on shg (Dme)
- Pcdh11x (protocadherin 11 X-linked): implicated via orthology, IEA based on shg (Dme)
- Pcdh20 (protocadherin 20): implicated via orthology, IEA based on shg (Dme)
- Pcdh7 (protocadherin 7): implicated via orthology, IEA based on shg (Dme)
- Pcdh9 (protocadherin 9): implicated via orthology, IEA based on shg (Dme)
- Pdgfra (platelet derived growth factor receptor alpha): implicated via orthology, IEA based on Pvr (Dme)
- Pdgfrb (platelet derived growth factor receptor beta): implicated via orthology, IEA based on Pvr (Dme)
- Phc1 (polyhomeotic homolog 1): implicated via orthology, IEA based on ph-d (Dme), ph-p (Dme)
- Phc2 (polyhomeotic homolog 2): implicated via orthology, IEA based on ph-d (Dme), ph-p (Dme)
- Phc3 (polyhomeotic homolog 3): implicated via orthology, IEA based on ph-d (Dme), ph-p (Dme)
- Prkci (protein kinase C, iota): implicated via orthology, IEA based on aPKC (Dme)
- Prkcz (protein kinase C, zeta): implicated via orthology, IEA based on aPKC (Dme)
- Rab5a (RAB5A, member RAS oncogene family): implicated via orthology, IEA based on Rab5 (Dme)
- Rab5al1 (Rab5a, member RAS oncogene family-like 1): implicated via orthology, IEA based on Rab5 (Dme)
- Rab5b (RAB5B, member RAS oncogene family): implicated via orthology, IEA based on Rab5 (Dme)
- Rab5c (RAB5C, member RAS oncogene family): implicated via orthology, IEA based on Rab5 (Dme)
- Raf1 (Raf-1 proto-oncogene, serine/threonine kinase): implicated via orthology, IEA based on Raf (Dme)
- Rpl14 (ribosomal protein L14): implicated via orthology, IEA based on RpL14 (Dme)
- Rpl14l1 (ribosomal protein L14 like 1): implicated via orthology, IEA based on RpL14 (Dme)
- Rpl14l2 (ribosomal protein L14 like 2): implicated via orthology, IEA based on RpL14 (Dme)
- Rras (RAS related): implicated via orthology, IEA based on Ras64B (Dme)
- Rras2 (RAS related 2): implicated via orthology, IEA based on Ras64B (Dme)
- S1pr2 (sphingosine-1-phosphate receptor 2): implicated via orthology, IEA based on s1pr2 (Dre)
- Sall1 (spalt-like transcription factor 1): implicated via orthology, IEA based on salm (Dme), salr (Dme)
- Sall2 (spalt-like transcription factor 2): implicated via orthology, IEA based on salr (Dme)
- Sall3 (spalt-like transcription factor 3): implicated via orthology, IEA based on salm (Dme)
- Sall4 (spalt-like transcription factor 4): implicated via orthology, IEA based on SALL4 (Hsa), salm (Dme)
- Scd (stearoyl-CoA desaturase): implicated, IDA PMID:12419843
- Scrib (scribble planar cell polarity protein): implicated via orthology, IEA based on scrib (Dme)
- Slc30a7 (solute carrier family 30 member 7): implicated via orthology, IEA based on ZnT86D (Dme)
- Snai2 (snail family transcriptional repressor 2): implicated via orthology, IEA based on sna (Dme)
- Socs4 (suppressor of cytokine signaling 4): implicated via orthology, IEA based on Socs36E (Dme)
- Socs5 (suppressor of cytokine signaling 5): implicated via orthology, IEA based on Socs36E (Dme)
- Stk11 (serine/threonine kinase 11): implicated via orthology, IEA based on Lkb1 (Dme)
- Stk3 (serine/threonine kinase 3): implicated via orthology, IEA based on hpo (Dme)
- Stk4 (serine/threonine kinase 4): implicated via orthology, IEA based on hpo (Dme)
- Stx12 (syntaxin 12): implicated via orthology, IEA based on Syx7 (Dme)
- Stx7 (syntaxin 7): implicated via orthology, IEA based on Syx7 (Dme)
- Tnik (TRAF2 and NCK interacting kinase): implicated via orthology, IEA based on msn (Dme)
- Tsg101 (tumor susceptibility 101): implicated via orthology, IEA based on TSG101 (Dme)
- Ube3a (ubiquitin protein ligase E3A): implicated via orthology, IEA based on UBE3A (Hsa)
- Vps25 (vacuolar protein sorting 25 homolog): implicated via orthology, IEA based on Vps25 (Dme)
- Wwtr1 (WW domain containing transcription regulator 1): implicated via orthology, IEA based on yki (Dme)
- Xiap (X-linked inhibitor of apoptosis): implicated via orthology, IEA based on Diap1 (Dme)
- Yap1 (Yes1 associated transcriptional regulator): implicated via orthology, IEA based on yki (Dme)
